# guanyl nucleotide exchange factor activator activity

Organism: Mus musculus
Source: Gene Ontology annotations
Aspect: molecular function
Evidence codes: IEA electronic annotation; ISO sequence orthology; ISS sequence or structural similarity

Binds to and increases the activity of a guanyl nucleotide exchange factor.

Genes annotated directly (3):
- Atp6v1e1 (ATPase, H+ transporting, lysosomal V1 subunit E1): contributes to, ISO
- Dock2 (dedicator of cyto-kinesis 2): enables, ISS
- Elmo1 (engulfment and cell motility 1): enables, IEA; ISO

Genes annotated directly: contributes to, IEA; ISO (5):
Atp6ap1, Atp6v0c, Atp6v0d1, Atp6v1a, Atp6v1d

Identifier: GO:0160124
Parent terms: is a enzyme activator activity
